Organism: Nakaseomyces glabratus CBS 138
Source: Candida Genome Database phenotype annotations

Genes whose perturbation gives this phenotype (1):
- BRE1 (E3 ubiquitin-protein ligase BRE1): null, haploid, classical genetics PMID:40850399

Phenotype: resistance to chemicals: normal (Calcofluor White)
Parent terms: is a resistance to chemicals: normal
